# negative regulation of CREB transcription factor activity (GO:0032792)

Organism: Homo sapiens
Source: miEAA, GO Annotations indirect mature

microRNAs (120):
hsa-miR-668-3p, hsa-miR-16-5p, hsa-miR-3529-3p, hsa-miR-106b-5p, hsa-miR-4282, hsa-miR-142-3p, hsa-miR-3609, hsa-miR-548w, hsa-miR-148a-3p, hsa-miR-31-5p, hsa-miR-302c-3p, hsa-miR-130b-3p, hsa-miR-370-5p, hsa-miR-4488, hsa-miR-4645-3p, hsa-miR-873-5p, hsa-miR-32-5p, hsa-miR-548au-3p, hsa-miR-520d-3p, hsa-miR-548a-5p, hsa-miR-548b-5p, hsa-miR-6776-3p, hsa-miR-6846-5p, hsa-miR-6848-5p, hsa-miR-3658,
hsa-miR-3939, hsa-miR-302b-3p, hsa-miR-497-5p, hsa-miR-302e, hsa-miR-148b-3p, hsa-miR-520c-3p, hsa-miR-4731-3p, hsa-miR-301b-3p, hsa-miR-214-3p, hsa-miR-20a-5p, hsa-miR-5692a, hsa-miR-373-3p, hsa-miR-3617-5p, hsa-miR-6165, hsa-miR-34a-5p, hsa-miR-208b-3p, hsa-miR-302a-3p, hsa-miR-520b-3p, hsa-miR-4796-3p, hsa-miR-616-3p, hsa-miR-548o-5p, hsa-miR-6858-3p, hsa-miR-301a-3p, hsa-miR-548au-5p, hsa-miR-208a-3p,
hsa-miR-548h-5p, hsa-miR-548ay-5p, hsa-miR-520e-3p, hsa-miR-499a-5p, hsa-miR-96-5p, hsa-miR-449a, hsa-miR-636, hsa-miR-15b-5p, hsa-miR-4295, hsa-miR-548ab, hsa-miR-130a-3p, hsa-miR-548am-5p, hsa-miR-548aq-5p, hsa-miR-519d-3p, hsa-miR-548bb-5p, hsa-miR-4801, hsa-miR-548ah-5p, hsa-miR-548y, hsa-miR-106a-5p, hsa-miR-92b-3p, hsa-miR-93-5p, hsa-miR-28-5p, hsa-miR-7845-5p, hsa-miR-548as-5p, hsa-miR-662,
hsa-miR-152-3p, hsa-miR-335-5p, hsa-miR-135a-3p, hsa-miR-3619-5p, hsa-miR-520a-3p, hsa-miR-17-5p, hsa-miR-633, hsa-miR-548ar-5p, hsa-miR-559, hsa-miR-302d-3p, hsa-miR-548c-5p, hsa-miR-548ap-5p, hsa-miR-761, hsa-miR-3181, hsa-miR-520f-3p, hsa-miR-195-5p, hsa-miR-641, hsa-miR-486-3p, hsa-miR-548j-5p, hsa-miR-4697-5p, hsa-miR-6749-5p, hsa-miR-15a-5p, hsa-miR-210-3p, hsa-let-7a-5p, hsa-miR-526b-3p,
hsa-miR-449b-5p, hsa-miR-548i, hsa-miR-548ae-5p, hsa-miR-4696, hsa-miR-424-5p, hsa-miR-1237-5p, hsa-miR-34c-5p, hsa-miR-548d-5p, hsa-miR-548ak, hsa-miR-548ad-5p, hsa-miR-454-3p, hsa-miR-6838-5p, hsa-miR-211-5p, hsa-miR-92a-3p, hsa-miR-372-3p, hsa-miR-3666, hsa-miR-20b-5p, hsa-miR-8485, hsa-miR-7856-5p, hsa-miR-21-5p
